Disease: autosomal recessive congenital ichthyosis 3
Species: Rattus norvegicus
Database: Alliance of Genome Resources disease annotations
Description: An autosomal recessive congenital ichthyosis characterized by mild ichthyosis, fine scales on the scalp, face, trunk and limbs, dark brown adherent scales on the neck, elbow and knees, and hypohydrosis that has material basis in homozygous or compound heterozygous mutation in the ALOXE3 gene on chromosome 17p13.
Identifier: DOID:0060711
Synonyms: ALOXE3-RELATED CONDITION; ARCI3; COLLODION BABY, SELF-HEALING; lamellar ichthyosis 5; lamellar ichthyosis type 5; LI5
Parent terms: is a autosomal recessive congenital ichthyosis
Evidence codes: IEA electronic annotation

Associated genes (1):
- Aloxe3 (arachidonate epidermal lipoxygenase 3): implicated via orthology, IEA based on ALOXE3 (Hsa)
